chromosome localization to nuclear envelope involved in homologous chromosome segregation
Canis lupus familiaris, Gene Ontology annotations

The directed movement of a chromosome to the nuclear envelope that contributes to homologous chromosome segregation and precedes synapsis.

Identifier: GO:0090220
Synonyms: chromosome localisation to nuclear envelope involved in homologous chromosome segregation
Parent terms: is a chromosome localization; part of homologous chromosome segregation
Child terms with annotated genes: meiotic telomere clustering (4)
Aspect: biological process
Evidence codes: IBA biological aspect of ancestor; IEA electronic annotation

Genes annotated directly (1):
- KASH5 (KASH domain containing 5): involved in, IBA; IEA

Further genes annotated to more specific terms (4):
FBXO47, SUN1, TERB1, TERB2
